# postsynaptic specialization membrane of symmetric synapse

Organism: Mus musculus
Source: Gene Ontology annotations
Aspect: cellular component
Evidence codes: IDA direct assay; IMP mutant phenotype

The membrane component of the postsynaptic specialization of a symmetric synapse. This is the region of the postsynaptic membrane in which the population of neurotransmitter receptors involved in synaptic transmission are concentrated.

Genes annotated directly (1):
- Mkln1 (muskelin 1, intracellular mediator containing kelch motifs): is active in, IDA (part of GABA-ergic synapse; part of hippocampal formation) PMID:21482357; IMP (part of GABA-ergic synapse; part of hippocampal formation) PMID:21482357

Identifier: GO:0099164
Parent terms: is a postsynaptic specialization membrane; part of postsynaptic specialization of symmetric synapse
